Organism: Mus musculus
Source: Alliance of Genome Resources disease annotations
Evidence codes: IEA electronic annotation

Associated genes (1):
- Msh2 (mutS homolog 2): implicated via orthology, IEA based on MSH2 (Hsa)

Disease: Lynch syndrome 1
A Lynch syndrome that has material basis in heterozygous mutations in the MSH2 gene on chromosome 2p21-p16.
Identifier: DOID:0070271
Synonyms: COCA 1; COCA1; Colon cancer, familial nonpolyposis, type 1; FCC1; hereditary non-polyposis colon cancer type 1; hereditary nonpolyposis colorectal cancer, type 1
Parent terms: is a Lynch syndrome
